TYRPHOSTIN 47
Homo sapiens, DGIdb

Targets (16):
- ALDH1A1 (aldehyde dehydrogenase 1 family member A1): DTC
- ALOX12 (arachidonate 12-lipoxygenase, 12S type): DTC
- ALOX15 (arachidonate 15-lipoxygenase): DTC
- ALOX15B (arachidonate 15-lipoxygenase type B): DTC
- APEX1 (apurinic/apyrimidinic endodeoxyribonuclease 1): DTC
- CYP1A2 (cytochrome P450 family 1 subfamily A member 2): DTC
- CYP2C19 (cytochrome P450 family 2 subfamily C member 19): DTC
- CYP3A4 (cytochrome P450 family 3 subfamily A member 4): DTC
- HIF1A (hypoxia inducible factor 1 subunit alpha): DTC
- HPGD (15-hydroxyprostaglandin dehydrogenase): DTC
- HSD17B10 (hydroxysteroid 17-beta dehydrogenase 10): DTC
- MAPK1 (mitogen-activated protein kinase 1): DTC
- MAPT (microtubule associated protein tau): DTC
- NFKB1 (nuclear factor kappa B subunit 1): DTC
- POLK (DNA polymerase kappa): DTC
- RECQL (RecQ like helicase): DTC
